Organism: Homo sapiens
Source: CellMarker 2.0
Tissue: Adrenal gland
Condition: normal

Marker genes (5):
- DBH (dopamine beta-hydroxylase): experiment (PMID 34493726)
- CHGB (chromogranin B): experiment (PMID 34493726)
- CHGA (chromogranin A): experiment (PMID 34493726)
- TH (tyrosine hydroxylase): experiment (PMID 34493726)
- PNMT (phenylethanolamine N-methyltransferase): experiment (PMID 34493726)

Cell type: Adrenal medulla cell, Adrenal gland
Papers: Single-nuclei transcriptomes from human adrenal gland reveal distinct cellular identities of low and high-risk neuroblastoma tumors. Nature communications 2021 (PMID 34493726)
